GO term: positive regulation of cytoskeleton organization
Species: Gallus gallus
Database: Gene Ontology annotations
Description: Any process that activates or increases the frequency, rate or extent of the formation, arrangement of constituent parts, or disassembly of cytoskeletal structures.
Identifier: GO:0051495
Synonyms: positive regulation of cytoskeleton organisation; up regulation of cytoskeleton organization; up-regulation of cytoskeleton organization; upregulation of cytoskeleton organization
Parent terms: is a positive regulation of organelle organization; is a regulation of cytoskeleton organization
Regulates: positively regulates cytoskeleton organization
Child terms with annotated genes: positive regulation of actin filament depolymerization (7); positive regulation of actin filament polymerization (27); positive regulation of intermediate filament depolymerization (1); positive regulation of microtubule polymerization or depolymerization (16); positive regulation of actin filament bundle assembly (39); positive regulation of centriole replication (6); positive regulation of actin nucleation (9); positive regulation of sarcomere organization (4); positive regulation of spindle assembly (3)
Aspect: biological process
Evidence codes: IEA electronic annotation

Genes annotated directly: involved in, IEA (4):
LOC121107545, FCHSD1, EVL, FCHSD2

Further genes annotated to more specific terms (99):
- CDC42EP1 (CDC42 effector protein 1)
- ARHGEF10 (Rho guanine nucleotide exchange factor 10)
- GPR65 (G protein-coupled receptor 65)
- BAIAP2L1 (BAI1 associated protein 2 like 1)
- MYLK (myosin light chain kinase)
- STMN2 (stathmin 2)
- MAPRE1 (microtubule associated protein RP/EB family member 1)
- CENPJ (centromere protein J)
- NCKAP1L (NCK associated protein 1 like)
- A0A8V0ZUU8
- MAPK15 (mitogen-activated protein kinase 15)
- WASF3L (WASP family member 3 like)
- PRKCE (protein kinase C epsilon)
- FES (FES proto-oncogene, tyrosine kinase)
- BMP10 (bone morphogenetic protein 10)
- TGFB3 (transforming growth factor beta 3)
- PTK2B (protein tyrosine kinase 2 beta)
- VIL1 (villin 1)
- SERPINF2 (serpin family F member 2)
- ACTN2 (actinin alpha 2)
- DRG1 (developmentally regulated GTP binding protein 1)
- NES (nestin)
- ABL1 (ABL proto-oncogene 1, non-receptor tyrosine kinase)
- SLAIN1 (SLAIN motif family member 1)
- STIL (SCL/TAL1 interrupting locus)
- LOC100859468 (SLAIN motif-containing protein-like)
- CDC42EP3 (CDC42 effector protein 3)
- LMOD1 (leiomodin 1)
- BAIAP2 (BAI1 associated protein 2)
- SYNPO2 (synaptopodin 2)
- CLIP1 (CAP-Gly domain containing linker protein 1)
- TESK1 (testis associated actin remodelling kinase 1)
- ARF6 (ADP ribosylation factor 6)
- CCDC88A (coiled-coil domain containing 88A)
- RHOC (ras homolog family member C)
- GIT1 (G protein-coupled receptor kinase interacting ArfGAP 1)
- FERMT2 (fermitin family member 2)
- RLTPR (RGD motif, leucine rich repeats, tropomodulin domain and proline-rich containing)
- SLAIN2 (SLAIN motif family member 2)
- APOA1 (apolipoprotein AI)
- VASP (vasodilator-stimulated phosphoprotein)
- CTTN (cortactin)
- SYNPO (synaptopodin)
- SWAP70 (switching B cell complex subunit SWAP70)
- RAPGEF3 (Rap guanine nucleotide exchange factor 3)
- TGFBR2 (transforming growth factor beta receptor 2)
- WASF3 (WASP family member 3)
- CDC42EP4 (CDC42 effector protein 4)
- PROX1 (prospero homeobox 1)
- FHOD3 (formin homology 2 domain containing 3)
- RGCC (regulator of cell cycle)
- LIMK1 (LIM domain kinase 1)
- GSN (gelsolin)
- CDK5RAP2 (CDK5 regulatory subunit associated protein 2)
- SCIN (scinderin)
- NF2 (neurofibromin 2)
- FER (fer (fps/fes related) tyrosine kinase)
- SH3PXD2B (SH3 and PX domains 2B)
- SYNPO2L (synaptopodin 2 like)
- C15orf62 (C15orf62 homolog)
- SASS6 (SAS-6 centriolar assembly protein)
- TENM1 (teneurin transmembrane protein 1)
- NCKAP1 (NCK associated protein 1)
- PDXP (pyridoxal phosphatase)
- CDC42EP2 (CDC42 effector protein 2)
- NCK1 (NCK adaptor protein 1)
- PFN3 (profilin 3)
- PLEK (pleckstrin)
- BAG4 (BAG cochaperone 4)
- CDC42 (cell division cycle 42)
- AKAP9 (A-kinase anchoring protein 9)
- FHOD1 (formin homology 2 domain containing 1)
- ROCK2 (Rho associated coiled-coil containing protein kinase 2)
- PPM1F (protein phosphatase, Mg2+/Mn2+ dependent 1F)
- ARHGEF10L (Rho guanine nucleotide exchange factor 10 like)
- EPHA1 (EPH receptor A1)
- LIMA1 (LIM domain and actin binding 1)
- BAIAP2L2 (BAI1 associated protein 2 like 2)
- POC1B (POC1 centriolar protein B)
- PAK1 (p21 (RAC1) activated kinase 1)
- VPS4B (vacuolar protein sorting 4 homolog B)
- NAV3 (neuron navigator 3)
- PFN2 (profilin 2)
- CRACD (capping protein inhibiting regulator of actin dynamics)
- NUP62CL (nucleoporin 62 C-terminal like)
- ITGB1BP1 (integrin subunit beta 1 binding protein 1)
- RAC1 (ras-related C3 botulinum toxin substrate 1 (rho family, small GTP binding protein Rac1))
- LMOD2 (leiomodin 2)
- NUMA1 (nuclear mitotic apparatus protein 1)
- DYNC1H1 (dynein cytoplasmic 1 heavy chain 1)
- PPM1E (protein phosphatase, Mg2+/Mn2+ dependent 1E)
- FAM179B (family with sequence similarity 179 member B)
- WHAMM (WAS protein homolog associated with actin, golgi membranes and microtubules)
- MYOC (myocilin)
- WASF2 (WAS protein family member 2)
- CARMIL1 (capping protein regulator and myosin 1 linker 1)
- SPAST (spastin)
- NRP1 (neuropilin 1)
- CYFIP1 (cytoplasmic FMR1 interacting protein 1)
